# hindlimb digit 4 metatarsal

Organism: Mus musculus
Source: Alliance of Genome Resources curated wild-type expression
Aspect: anatomical structure

Genes expressed here (106):
- Mir700 (microRNA 700): (TS23, RNA in situ) PMID:21267068
- Col19a1 (collagen, type XIX, alpha 1): (TS23, RNA in situ) PMID:21267068
- Ccn2 (cellular communication network factor 2): (TS23, RNA in situ) PMID:21267068
- Acot6 (acyl-CoA thioesterase 6): (TS23, RNA in situ) PMID:21267068
- Hes1 (hes family bHLH transcription factor 1): (TS23, RNA in situ) PMID:21267068
- Gli1 (GLI-Kruppel family member GLI1): (TS23, RNA in situ) PMID:21267068
- Runx1 (runt related transcription factor 1): (TS23, RNA in situ) PMID:21267068
- Klk7 (kallikrein related-peptidase 7 (chymotryptic, stratum corneum)): (TS23, RNA in situ) PMID:21267068
- Mir501 (microRNA 501): (TS23, RNA in situ) PMID:21267068
- Extl1 (exostosin-like glycosyltransferase 1): (TS23, RNA in situ) PMID:21267068
- Ndufb11b (NADH:ubiquinone oxidoreductase subunit B11B): (TS23, RNA in situ) PMID:21267068
- Zscan26 (zinc finger and SCAN domain containing 26): (TS23, RNA in situ) PMID:21267068
- Fmod (fibromodulin): (TS23, RNA in situ) PMID:21267068
- Mir140 (microRNA 140): (TS23, RNA in situ) PMID:21267068
- Cthrc1 (collagen triple helix repeat containing 1): (TS23, RNA in situ) PMID:21267068
- Robo1 (roundabout guidance receptor 1): (TS23, RNA in situ) PMID:21267068
- Foxp2 (forkhead box P2): (TS23, RNA in situ) PMID:21267068
- Zim1 (zinc finger, imprinted 1): (TS23, RNA in situ) PMID:21267068
- Ihh (Indian hedgehog): (TS23, RNA in situ) PMID:21267068
- Sorbs2 (sorbin and SH3 domain containing 2): (TS23, RNA in situ) PMID:21267068
- Hs3st3a1 (heparan sulfate (glucosamine) 3-O-sulfotransferase 3A1): (TS23, RNA in situ) PMID:21267068
- Scrg1 (scrapie responsive gene 1): (TS23, RNA in situ) PMID:21267068
- Hs6st2 (heparan sulfate 6-O-sulfotransferase 2): (TS23, RNA in situ) PMID:21267068
- Tex48 (testis expressed 48): (TS23, RNA in situ) PMID:21267068
- Col9a1 (collagen, type IX, alpha 1): (TS23, RNA in situ) PMID:21267068
- Chst15 (carbohydrate sulfotransferase 15): (TS23, RNA in situ) PMID:21267068
- Gale (galactose-4-epimerase, UDP): (TS23, RNA in situ) PMID:21267068
- Fry (FRY microtubule binding protein): (TS23, RNA in situ) PMID:21267068
- Zfp469 (zinc finger protein 469): (TS23, RNA in situ) PMID:21267068
- Hmga2 (high mobility group AT-hook 2): (TS23, RNA in situ) PMID:21267068
- Adam32 (a disintegrin and metallopeptidase domain 32): (TS23, RNA in situ) PMID:21267068
- Scx (scleraxis scleraxis bHLH transcription factor): (TS23, RNA in situ) PMID:21267068
- Fibin (fin bud initiation factor homolog (zebrafish)): (TS23, RNA in situ) PMID:21267068
- Irx2 (Iroquois homeobox 2): (TS23, RNA in situ) PMID:21267068
- Trpv4 (transient receptor potential cation channel, subfamily V, member 4): (TS23, RNA in situ) PMID:21267068
- Smoc1 (SPARC related modular calcium binding 1): (TS23, RNA in situ) PMID:21267068
- Sdc4 (syndecan 4): (TS23, RNA in situ) PMID:21267068
- Col27a1 (collagen, type XXVII, alpha 1): (TS23, RNA in situ) PMID:21267068
- Chad (chondroadherin): (TS23, RNA in situ) PMID:21267068
- Pebp4 (phosphatidylethanolamine binding protein 4): (TS23, RNA in situ) PMID:21267068
- Fat3 (FAT atypical cadherin 3): (TS23, RNA in situ) PMID:21267068
- Zfhx3 (zinc finger homeobox 3): (TS23, RNA in situ) PMID:21267068
- Cpm (carboxypeptidase M): (TS23, RNA in situ) PMID:21267068
- Mtss2 (MTSS I-BAR domain containing 2): (TS23, RNA in situ) PMID:21267068
- Mllt3 (myeloid/lymphoid or mixed-lineage leukemia; translocated to, 3): (TS23, RNA in situ) PMID:21267068
- Ncmap (noncompact myelin associated protein): (TS23, RNA in situ) PMID:21267068
- Sox8 (SRY (sex determining region Y)-box 8): (TS23, RNA in situ) PMID:21267068
- Stat3 (signal transducer and activator of transcription 3): (TS23, RNA in situ) PMID:21267068
- Hoxd13 (homeobox D13): (TS23, RNA in situ) PMID:21267068
- Foxc2 (forkhead box C2): (TS23, RNA in situ) PMID:21267068
- Runx2 (runt related transcription factor 2): (TS23, RNA in situ) PMID:21267068
- Slc26a2 (solute carrier family 26 (sulfate transporter), member 2): (TS23, RNA in situ) PMID:21267068
- Thbd (thrombomodulin): (TS23, RNA in situ) PMID:21267068
- Zc3h7a (zinc finger CCCH type containing 7 A): (TS23, RNA in situ) PMID:21267068
- Jun (Jun proto-oncogene, AP-1 transcription factor subunit): (TS23, RNA in situ) PMID:21267068
- Pamr1 (peptidase domain containing associated with muscle regeneration 1): (TS23, RNA in situ) PMID:21267068
- Emp3 (epithelial membrane protein 3): (TS23, RNA in situ) PMID:21267068
- Col15a1 (collagen, type XV, alpha 1): (TS23, RNA in situ) PMID:21267068
- Wnk4 (WNK lysine deficient protein kinase 4): (TS23, RNA in situ) PMID:21267068
- Tgfbi (transforming growth factor, beta induced): (TS23, RNA in situ) PMID:21267068
- Fam91a1 (family with sequence similarity 91, member A1): (TS23, RNA in situ) PMID:21267068
- Runx3 (runt related transcription factor 3): (TS23, RNA in situ) PMID:21267068
- Fgfrl1 (fibroblast growth factor receptor-like 1): (TS23, RNA in situ) PMID:21267068
- Crygd (crystallin, gamma D): (TS23, RNA in situ) PMID:21267068
- Klf2 (Kruppel-like transcription factor 2 (lung)): (TS23, RNA in situ) PMID:21267068
- Rarg (retinoic acid receptor, gamma): (TS23, RNA in situ) PMID:21267068
- Rab11fip4 (RAB11 family interacting protein 4 (class II)): (TS23, RNA in situ) PMID:21267068
- 2310057M21Rik (RIKEN cDNA 2310057M21 gene): (TS23, RNA in situ) PMID:21267068
- Grin3a (glutamate receptor ionotropic, NMDA3A): (TS23, RNA in situ) PMID:21267068
- Hip1r (huntingtin interacting protein 1 related): (TS23, RNA in situ) PMID:21267068
- Matn3 (matrilin 3): (TS23, RNA in situ) PMID:21267068
- Mef2c (myocyte enhancer factor 2C): (TS23, RNA in situ) PMID:21267068
- Pcdh11x (protocadherin 11 X-linked): (TS23, RNA in situ) PMID:21267068
- Lpar4 (lysophosphatidic acid receptor 4): (TS23, RNA in situ) PMID:21267068
- Tcam1 (testicular cell adhesion molecule 1): (TS23, RNA in situ) PMID:21267068
- Mycl (Mycl proto-oncogene, bHLH transcription factor): (TS23, RNA in situ) PMID:21267068
- Stard3nl (STARD3 N-terminal like): (TS23, RNA in situ) PMID:21267068
- Epha7 (Eph receptor A7): (TS23, RNA in situ) PMID:21267068
- Serpine2 (serine (or cysteine) peptidase inhibitor, clade E, member 2): (TS23, RNA in situ) PMID:21267068
- Fkbp9 (FK506 binding protein 9): (TS23, RNA in situ) PMID:21267068
- Irx1 (Iroquois homeobox 1): (TS23, RNA in situ) PMID:21267068
- Tox (thymocyte selection-associated high mobility group box): (TS23, RNA in situ) PMID:21267068
- Unc5a (unc-5 netrin receptor A): (TS23, RNA in situ) PMID:21267068
- Bmp3 (bone morphogenetic protein 3): (TS23, RNA in situ) PMID:21267068
- Cldn11 (claudin 11): (TS23, RNA in situ) PMID:21267068
- Htra1 (HtrA serine peptidase 1): (TS23, RNA in situ) PMID:21267068
- Olfml2b (olfactomedin-like 2B): (TS23, RNA in situ) PMID:21267068
- Gdf10 (growth differentiation factor 10): (TS23, RNA in situ) PMID:21267068
- Flnb (filamin, beta): (TS23, RNA in situ) PMID:21267068
- Cytl1 (cytokine-like 1): (TS23, RNA in situ) PMID:21267068
- Mir671 (microRNA 671): (TS23, RNA in situ) PMID:21267068
- Ss18l2 (SS18, nBAF chromatin remodeling complex subunit like 2): (TS23, RNA in situ) PMID:21267068
- Foxp1 (forkhead box P1): (TS23, RNA in situ) PMID:21267068
- Erg (ETS transcription factor): (TS23, RNA in situ) PMID:21267068
- Plcd1 (phospholipase C, delta 1): (TS23, RNA in situ) PMID:21267068
- Abtb2 (ankyrin repeat and BTB domain containing 2): (TS23, RNA in situ) PMID:21267068
- Loxl3 (lysyl oxidase-like 3): (TS23, RNA in situ) PMID:21267068
- Gstt3 (glutathione S-transferase, theta 3): (TS23, RNA in situ) PMID:21267068
- Slc35e3 (solute carrier family 35, member E3): (TS23, RNA in situ) PMID:21267068
- Mn1 (Mn1 proto-oncogene, transcriptional regulator): (TS23, RNA in situ) PMID:21267068
- Wwp2 (WW domain containing E3 ubiquitin protein ligase 2): (TS23, RNA in situ) PMID:21267068
- Thsd4 (thrombospondin, type I, domain containing 4): (TS23, RNA in situ) PMID:21267068
- Cebpz (CCAAT/enhancer binding protein zeta): (TS23, RNA in situ) PMID:21267068
- P4ha3 (procollagen-proline, 2-oxoglutarate 4-dioxygenase (proline 4-hydroxylase), alpha polypeptide III): (TS23, RNA in situ) PMID:21267068
- H2-T22 (histocompatibility 2, T region locus 22): (TS23, RNA in situ) PMID:21267068
- Fzd9 (frizzled class receptor 9): (TS23, RNA in situ) PMID:21267068

Identifier: EMAPA:19129
Parent terms: is a metatarsal bone; part of hindlimb digit 4
